GO0046578 regulation of ras protein signal transduction
Mus musculus, miEAA, miRWalk GO mature

microRNAs (1):
- mmu-miR-340-5p
